neuromuscular process controlling posture
Homo sapiens, miEAA, miRPathDB GO Biological process mature

microRNAs (2):
hsa-miR-199a-3p, hsa-miR-29b-1-5p
